# Face of the giant panda sign

Organism: Homo sapiens
Source: Human Phenotype Ontology gene annotations

The face of the giant panda sign on T2-weighted MRI is characterized by preservation of normal signal intensity in the red nuclei and lateral portion of the pars reticulata of the substantia nigra, high signal in the tegmentum, and hypointensity of the superior colliculus. The findings are said to resemble the face of a giant panda.

Genes with this phenotype in their diseases (1):
- ATP7B (ATPase copper transporting beta): Wilson disease (OMIM:277900, 1/1)

Identifier: HP:0034254
Synonyms: Midbrain panda sign
Parent terms: is a Abnormal midbrain morphology
